Organism: Saccharomyces cerevisiae S288C
Source: Gene Ontology annotations
Aspect: molecular function
Evidence codes: IBA biological aspect of ancestor; IDA direct assay; IEA electronic annotation; IMP mutant phenotype

Genes annotated directly (4):
- BET2: enables, IDA PMID:8756702; IEA
- ECM9 (Ecm9p): contributes to, IBA
- MRS6 (GTPase-activating protein MRS6): contributes to, IDA PMID:8183917; IMP PMID:8183917
- BET4: enables, IDA PMID:8756702; IEA

Complexes and other annotated entities (1):
- Protein geranylgeranyltransferase type II complex: enables, IDA PMID:8583924

GO term: Rab geranylgeranyltransferase activity
Catalysis of the reaction: 2 geranylgeranyl diphosphate + protein-cysteine = 2 S-geranylgeranyl-protein + 2 diphosphate. This reaction is the formation of two thioether linkages between the C-1 atom of the geranylgeranyl groups and two cysteine residues within the terminal sequence motifs XXCC, XCXC or CCXX. Known substrates include Ras-related GTPases of a single family and the Rab family.
Identifier: GO:0004663
Synonyms: geranylgeranyl-diphosphate,geranylgeranyl-diphosphate:protein-cysteine geranyltransferase activity; GGTase-II activity; GGTaseII activity; protein geranylgeranyltransferase type II activity; Rab-protein geranylgeranyltransferase activity; RabGGTase activity
Parent terms: is a protein geranylgeranyltransferase activity
